# PRDM2 (PR/SET domain 2)

Organism: Homo sapiens
Source: ChEA3 tissue library, heart
Content: genes co-expressed with the factor in samples of this tissue

Co-expressed genes (300):
NCBP3 GPATCH8 EPC1 KCNB1 KAT6B RBM28 ANKFY1 ESR2 TRIM52 ACSF3 ZNF462 SPEN MCPH1 ZNF552 STAM NHSL2 NCOA6 TNRC6C ZNF571 SIAH1 FBXO25 MTO1 GIGYF2 PCGF3 NUP214
RBM48 ZNF549 ATXN2 CCND2 ZBED3 MRTFB DET1 PRKAB1 PATL1 BTBD3 ITFG2 CLCN6 PRDM4 LHX4 SON PHACTR4 CCT6A3P MLLT10 SLC13A4 CECR7 LRRC37B HYCC2 GPATCH2L INO80D MTRF1L
ZNF778 NPIPB4 AFG3L1P RPRD2 GATAD2B ZNF532 USP30 KCNC4 RAD52 GTF2IP12 MDM4 ZNF774 PIK3C2B FOXJ3 CHTOP FAM193A EP400 ALOX12P2 SIGLEC8 DMAC2L TPM3P9 RAD50 TAF5L SSTR2 ZNF701
CSNK2A1 ZNF548 TLK2 BMS1P1 LMTK2 ZNF490 BCLAF3 AP000347.2 SLC25A53 ZBTB35 PPFIA1 PHB1P9 PFN1P2 STIM2 DYRK2 ZKSCAN2 CARINH MEF2C CDKL5 TNRC6A APOL4 LONP2 KIF6 AFF1 CATSPER2
RBM4B CLMN RP11-226E21.4 KIAA2012 KRIT1 ZNF621 CNOT4 TJP1 BACH2 MTERF1 ZNF587 ZRANB1 SMIM31 CAPS2 NOL10 RP11-384K6.6 MCM3AP FAM149B1 ZNF529 PKP4 TIAM2 LUZP1 ATOSA EDRF1 GTF2IP20
CHST12 MTOR RBM33 KANSL1 SYNRG FAM227A PABPC4 EIF4ENIF1 KIAA1217 FANCC HNRNPA1P14 ZCCHC14 PDPK1 SRGAP1 RRN3P1 CDC14A USP10 RALGPS1 PSPC1 GANC SYNJ2BP MPHOSPH10 DIS3L TMEM63A FBXW11
PEX1 USP8 SMAD1 SRGAP3 TULP4 VEZF1 EXOSC10 RP11-167N24.3 TTC34 RBSN ARK2N MASP2 ARMCX4 PHLPP2 MIDEAS PCDHGC4 ZNF708 DYNAP FOXK2 ZNF592 TECPR2 ZNF154 VPS52 KMT2D KMT2A
FAM47E RAD54L2 CA5B ZNF793 CBLL1 NCOR1 CCDC150P1 CEP104 PA2G4 PRICKLE2 TACR2 FBXW8 ASXL2 KPNA6 MON1B BICRAL ENPP7P8 EAF1 TBCE MMAA RP11-568K15.1 ERC1 DCP1A ZNF445 AP000769.1
RP11-15H20.8 BCL7A CREB1 OPRM1 RP11-646I6.3 COG7 ZNF273 CASP2 GTF2IP7 ANKRD17 C12orf60 PPP3CC NPAP1 FOXN3 LRRC37A9P HSD17B2 ELMO1 SLC47A1 RNF38 DGCR8 ADCY10P1 TTC28 RAB11FIP1P1 ELMO2 USP3
DTWD1 STXBP4 DHX57 IQCK ZNF546 PHB1P19 IK HIPK1 CFL1P1 MAPKAPK5 TLN2 ZC3H12B EMC3-AS1 NBPF1 USF3 STX17 ZBTB25 MPV17L ZNF256 EMSY NFATC3 ATXN7 ATP6V0A2 CALM1 POLR1HASP
UTP4 CFAP44 PRR4 RRN3P3 THUMPD3 AC007875.2 EEF2K ZNF140 PHF12 DNMBP ZNF623 WWOX RDH16 KMT2E HELB SLC12A6 ZNF236 TESPA1 AGAP1 SETMAR CFAP92 SP1 DNAJC16 AP000350.6 LRRC37BP1
PEX5L L3MBTL1 GOLGA8R GRIN2A LRRC8B RBM26 HNRNPU XKR5 ZNF519 RP11-252A24.2 BMS1 IYD GRK3 SUZ12P1 TUBA1B HIVEP1 ZNF318 GPR75 CLSTN2 GIT2 SEC24B AKR1B15 CSPP1 RP11-308D16.2 SHQ1
